Organism: Homo sapiens
Source: Harmonizome dataset GO Biological Process Annotations 2023
Set type: biological process
Association: gene-biological process associations from curated gene annotations
Measurement: association by literature curation

Genes (22):
- APOA4 (apolipoprotein A4)
- BPIFB1 (BPI fold containing family B member 1)
- CAMP (cathelicidin antimicrobial peptide)
- DEFA1 (defensin alpha 1)
- DEFA3 (defensin alpha 3)
- DEFA4 (defensin alpha 4)
- DEFA5 (defensin alpha 5)
- DEFA6 (defensin alpha 6)
- DEFB1 (defensin beta 1)
- FAU (FAU ubiquitin like and ribosomal protein S30 fusion)
- H2BC11 (H2B clustered histone 11)
- H2BC12 (H2B clustered histone 12)
- H2BC12L (H2B clustered histone 12 like)
- H2BC21 (H2B clustered histone 21)
- H2BC8 (H2B clustered histone 8)
- IL4 (interleukin 4)
- LTF (lactotransferrin)
- NOS2 (nitric oxide synthase 2)
- PLA2G1B (phospholipase A2 group IB)
- RNASE2 (ribonuclease A family member 2)
- RNASE3 (ribonuclease A family member 3)
- RPL39 (ribosomal protein L39)

Set: innate immune response in mucosa
Any process of the innate immune response that takes place in the mucosal tissues. (Gene Ontology, GO_0002227)
Link: http://amigo.geneontology.org/amigo/term/GO_0002227
